Gene set: ZBTB40 human tf ARCHS4 coexpression
Species: Homo sapiens
Database: Enrichr library ARCHS4 TFs Coexp
Set type: genes whose expression correlates most with the named gene across public RNA-seq samples
Resource: http://amp.pharm.mssm.edu/archs4

Genes (299):
AC000078.5, BTN3A1, ACIN1, RNF169, PLCG1, ESYT2, RBM33, CDC42SE1, CTB-133G6.1, PACS1, UBR4, CPSF1, NBEAL2, AHNAK, RASGRP2, GPR42, LNPEP, DCAF15, PHF12, TBC1D10C, CUL9, ASXL1, DENND11, CHD2, ACAP1,
CHD3, ATP2A3, MLLT6, BCL11B, CABIN1, GIGYF1, ZSWIM8, GRAPL, SPG11, SPEN, DIDO1, KHNYN, CCDC88B, IGF2R, POLG, SMG1, MAPK8IP3, TCF7, CICP14, ANAPC2, NR2C2, RCAN3, NLRP1, INTS1, AKAP13,
CTDSP2, MAP3K1, BTN3A3, HIRA, PRPF8, FAM78A, WIPF1, MAPKAPK2, EP400, ARHGEF2, USF2, MCL1, GVINP1, PIK3CD, PPP1R12C, CREBBP, STAT5B, FCHSD1, PDS5A, RBL2, NLRC5, ARHGAP45, MZF1, KDM2A, PCNX3,
RNF44, BRD1, AC093162.5, DDX42, ATP11B, U2AF2, ARHGAP30, ITGAL, EVL, TYK2, SSH2, MED13L, HTT, DIAPH1, NUP210, FMNL1, REXO1, ADCY7, SNRNP200, NUP153, TUBGCP6, RNF166, AL034550.1, SETD1B, AP000347.2,
PBX2, TLN1, UPF1, DOCK8, TRIM25, MICAL1, MAP3K3, RP11-564A8.8, OGT, CARMIL2, TGOLN2, TEP1, SIN3B, ATXN2L, USP24, PPP6R1, ZAP70, CIC, KL, UBTF, PGGHG, PLCB2, ABCA7, CPSF7, PIEZO1,
EDC4, CMTR1, HERC1, GTF3C1, JADE2, SUN2, KDM7A, CYLD, CCDC88C, ACCS, BRD2, NDOR1, RPTOR, QSOX2, BAZ2A, AHSA2P, CSK, KMT2B, KLF13, TRAPPC10, CDC25B, DNM2, MARF1, RASAL3, KMT2D,
SF1, PSD4, CNOT1, LRCH4, UBR5, AXIN1, TMC8, RP11-958N24.1, TRIP12, CLUHP3, DNHD1, CTD-2207O23.3, MAN2C1, ANKHD1, ATXN1L, PPP1R9B, IL4R, FBRS, SEPTIN9, WASH5P, SRCAP, ARHGAP4, LENG8, ENGASE, CTDSP1,
CSNK1G2, IKZF1, EML3, ETS1, ZNF276, NUMA1, ZNF646, WDTC1, SP1, NUFIP2, SETD1A, ASXL2, GGA3, ZZEF1, PKD1P1, LDB1, PRRC2A, MED15, MECP2, ZNF335, SNX1, NOP9, SFSWAP, GOLGA8A, SBF1,
ARHGEF18, UBP1, DDX39B, TEPSIN, ATXN7L3, WDR81, SEC16A, TMC6, INPPL1, ZNF740, GBF1, DOCK2, ANKHD1-EIF4EBP3, CYTH1, DDX17, ATM, ATG2A, FAM53B, SH2B1, PARVG, HNRNPL, RP11-488L18.4, DHX38, GRK2, HUWE1,
PCNX1, ITSN2, SUPT6H, ATP8B2, STX16, MACF1, MBNL1, TAP2, KAT6A, ATP11A, MINK1, CARD11, GCN1, NSUN5P1, MOGS, MCM3AP, MED12, POM121C, USP19, NCKAP1L, RP11-397G17.1, RASA3, BLTP2, SH3BP1, PRR12,
TAOK2, AKNA, NSD1, DNAH1, SYMPK, FAM193B, SMCR8, FNBP4, ARAP1, SMG5, USP36, RAPGEF1, CDK12, MYO9B, RP11-686D22.10, TMEM259, VPS13D, CLASRP, MAML1, SKIC2, STAT6, MYO1G, DCAF8, RPL23AP42, SRRT,
KDM5C, SLC7A6, HNRNPUL1, TBC1D2B, MYH9, POM121, IL10RA, NEURL4, TRRAP, AKAP17A, INO80E, KLF2, DENND4B, TMEM63A, SYNE3, MTOR, ZMIZ2, ZNF316, EHBP1L1, ZNF592, SNRNP70, GAK, EP300, ARHGEF1
